TAOK2
Homo sapiens, miEAA, NPInter mature

microRNAs (100):
hsa-miR-1260a hsa-miR-654-3p hsa-miR-345-5p hsa-miR-28-3p hsa-miR-7-1-3p hsa-miR-3125 hsa-miR-129-2-3p hsa-miR-505-3p hsa-miR-331-3p hsa-miR-5590-3p hsa-miR-1224-3p hsa-miR-511-5p hsa-miR-1277-3p hsa-miR-520c-3p hsa-miR-520b-3p hsa-miR-3192-5p hsa-miR-18b-3p hsa-miR-339-3p hsa-miR-1262 hsa-miR-1255a hsa-miR-302a-3p hsa-miR-574-3p hsa-miR-373-3p hsa-miR-637 hsa-miR-93-3p
hsa-miR-520a-3p hsa-miR-184 hsa-miR-302c-3p hsa-miR-759 hsa-miR-328-3p hsa-miR-17-3p hsa-miR-302d-3p hsa-miR-581 hsa-miR-1324 hsa-miR-205-3p hsa-miR-3120-3p hsa-miR-106a-3p hsa-miR-602 hsa-miR-3179 hsa-miR-541-3p hsa-miR-577 hsa-miR-520d-3p hsa-miR-583 hsa-miR-4330 hsa-miR-24-2-5p hsa-miR-551b-3p hsa-miR-30c-2-3p hsa-miR-214-3p hsa-miR-3198 hsa-miR-4311
hsa-miR-3145-3p hsa-miR-18a-3p hsa-miR-142-3p hsa-miR-2861 hsa-miR-762 hsa-miR-1276 hsa-miR-572 hsa-miR-1255b-5p hsa-miR-3151-5p hsa-miR-627-5p hsa-miR-302b-3p hsa-miR-491-3p hsa-miR-2113 hsa-miR-526b-3p hsa-miR-517-5p hsa-miR-519d-3p hsa-miR-20b-3p hsa-miR-629-3p hsa-miR-3202 hsa-miR-125b-2-3p hsa-miR-708-3p hsa-miR-372-3p hsa-miR-20a-3p hsa-miR-1236-3p hsa-miR-4309
hsa-miR-552-3p hsa-miR-143-3p hsa-miR-661 hsa-miR-488-3p hsa-miR-590-3p hsa-miR-548c-3p hsa-miR-520e-3p hsa-miR-302e hsa-miR-599 hsa-miR-192-3p hsa-miR-151a-3p hsa-miR-1253 hsa-miR-625-3p hsa-miR-30c-1-3p hsa-miR-767-3p hsa-miR-1260b hsa-miR-665 hsa-miR-3199 hsa-miR-1323 hsa-miR-106b-3p hsa-miR-4271 hsa-miR-765 hsa-miR-92a-2-5p hsa-miR-935 hsa-miR-555
